Transcription factor: ZNF385A (zinc finger protein 385A)
Species: Homo sapiens
Database: ChEA3 tissue library, lymphatic
Content: genes co-expressed with the factor in samples of this tissue

Co-expressed genes (300):
ALOX12P1, FOXF1, HMGN1P3, RAB7B, OCLM, GIT1, NSRP1P1, DUOXA2, PPP1R13B, ZFP69B, PAPPA, SHISAL1, MAMLD1, PNO1, RP11-314N13.10, RP11-77K12.7, FAM228A, CTD-2623N2.3, CLN6, MTNR1B, IGKV1D-16, AC010522.1, CYCSP32, CHST10, RP11-46H11.2,
IFNA5, AC062016.2, RP11-142L1.3, RP4-673D20.5, RP11-109M19.4, RP1-223H12.5, MYL12BP2, RP11-491H9.4, CTB-10G5.1, AP000662.9, SDHDP2, MIPEPP1, RPS17P5, NDUFA8P1, FZD10, RP11-544M22.3, RP5-1073F15.1, KLF3P1, RPL26P35, TBX4, TRAJ17, RP11-417N10.5, RP11-807E13.2, AC016894.1, PXT1,
RP11-792A8.3, RP11-883G10.1, MKI67P1, AANAT, RP11-378G13.2, AL132640.1, AL590762.11, NUBP1, RP3-342P20.2, TRAJ30, ARFGEF2, CYCSP55, NONOP2, LTV1P1, POU5F1P6, ART1, UBE2CP2, RP11-29H23.5, ZNF519P4, AC006195.2, RP11-478C6.4, MTND3P1, PPM1D, RBBP8P1, AC013267.1,
TRAJ4, FAM197Y6, AC011742.3, TUBB4BP2, AP001258.5, CLEC9A, CADM4, RP11-212D19.5, PIWIL2, RP11-708L7.9, EIF2S2P5, CTBP2P4, AC079248.1, AL355480.2, CHRNB3, RP4-631H13.6, RPS4XP14, IGSF9B, UPF3AP3, KRT8P34, HMGN1P36, RP11-573M3.3, RP11-684B2.3, RP11-300D11.3, RP11-428L21.2,
RHOT1, MYL7, OR52U1P, HNRNPA1P68, BNIP3P27, CYP2B7P, LVRN, RP11-588L15.1, MTCO2P2, GS1-124K5.10, RPL35P2, IGKV3D-20, KCNA6, RPL34P6, RP11-420K14.3, EBAG9P1, BCL2L12, RPL23AP35, RPL12P18, CTB-20D2.1, PTH2R, RP11-829H16.5, CTD-3116E22.6, ARHGAP19-SLIT1, CDH10,
TRAJ8, NECAP1, AC107081.1, GJB2, BCLAF1P2, OR8S1, RP11-1109M24.14, RP11-545M17.2, RP11-182I10.1, MTND4P23, AMBN, FGF8, RPS20P15, SUN3, AL022397.1, HMX3, PSMD10P1, CD207, RP11-96O20.4, ADAMTS9, LHX4, CTBP2P6, AC092933.4, DCT, CTC-308K20.4,
GDPD4, RP3-391O22.3, COX7CP1, ZBTB21, VRTN, GAPDHP62, RP11-15P13.1, CRYGS, SLC22A9, CNTN6, RP11-253I19.4, FITM1, DNAI3, TMED11P, SKIC2, HTR3B, FAM221B, STX8P1, RP11-692M12.5, LMO1, RPS3P2, GRIN3A, PRMT8, AMT, NOXO1,
CH17-60O17.11, IGHVII-44-2D, CT55, RP11-114G11.3, SMTNL1, RP11-383F6.1, RP11-718B12.5, SNRPGP4, ENPP7P8, STC1, AL353662.1, MTATP8P2, PLSCR2, RP5-837O21.2, C11orf87, GLIS3, SAXO4, DCST2, RP11-267N12.2, PGAP1, CTC-512J12.7, CTD-2349B8.1, RP11-423E7.1, RPL7P25, TRAJ10,
BTRC, IGKV1D-27, GH1, NDUFB5P1, RBMY2FP, TNFAIP6, FTLP10, TPCN1, CTC-435M10.3, AC073657.1, HNRNPA1P3, FRMD7, OR10AE1P, RP11-668G10.2, FNDC3CP, CTHRC1P1, RP3-453I5.2, RP11-383J24.2, PPP2R2C, LILRB4, LIX1, OR7E115P, ACRBP, RP4-604A21.1, DEPDC4,
MAPK6P3, RP3-437C15.1, CTA-276O3.4, RP11-322D14.1, PSG3, TPM4P1, RLIMP1, CHAMP1, RP1-27O5.3, LCTL, SERPINB7, AC008746.5, GRM6, AC008522.1, AKR1B10P2, ACVR1B, PCDHGB6, CAPNS1, TRAJ3, NUCLEOLINP1, RP11-368M16.3, FAM197Y2, ABCB11, KCNT2, MGAT4EP,
RP11-712B9.6, RP11-406H23.5, SELE, CEP192, SETP6, CNBD2, PCDHB9, SYCP1, OGDH, GPR25, SCGB3A2, AL596220.1, FOXI3, VWA3B, AGGF1P8, AL645728.1, RP11-428G5.7, SRSF12, OR7A17, SLC18A1, DNAI4, AC138645.1, RP11-201O14.2, PNLIPP1, ZG16,
NDUFB8P2, RP13-130D24.1, RP11-166O4.4, PABPC1P3, RELB, LRFN5, PABPC1L2A, MS4A5, RP11-30L15.4, PAQR9, PAIP1P1, FAM197Y8, RP1-37M3.8, FAM9B, OR7E128P, TRIM71, SPSB1, PDCD6IPP1, MCC, P2RX3, CYB5D1, RP11-109N23.5, KCTD18, MEGF11, ASLP1
